Organism: Homo sapiens
Source: miEAA, GO Annotations indirect mature

microRNAs (350):
hsa-let-7a-2-3p, hsa-let-7b-5p, hsa-let-7g-3p, hsa-miR-1-3p, hsa-miR-106b-5p, hsa-miR-1205, hsa-miR-1207-5p, hsa-miR-1224-3p, hsa-miR-1227-3p, hsa-miR-1228-3p, hsa-miR-1234-3p, hsa-miR-1236-3p, hsa-miR-1247-3p, hsa-miR-1248, hsa-miR-125a-3p, hsa-miR-125a-5p, hsa-miR-1271-5p, hsa-miR-1303, hsa-miR-130b-5p, hsa-miR-1321, hsa-miR-136-5p, hsa-miR-138-5p, hsa-miR-148b-3p, hsa-miR-150-5p, hsa-miR-155-5p,
hsa-miR-17-5p, hsa-miR-181b-5p, hsa-miR-182-5p, hsa-miR-1825, hsa-miR-1827, hsa-miR-183-5p, hsa-miR-1909-3p, hsa-miR-1910-3p, hsa-miR-1915-3p, hsa-miR-192-5p, hsa-miR-193a-3p, hsa-miR-193b-3p, hsa-miR-193b-5p, hsa-miR-194-3p, hsa-miR-197-3p, hsa-miR-199a-5p, hsa-miR-199b-5p, hsa-miR-203b-3p, hsa-miR-204-5p, hsa-miR-20a-5p, hsa-miR-20b-5p, hsa-miR-211-5p, hsa-miR-214-5p, hsa-miR-216a-5p, hsa-miR-216b-5p,
hsa-miR-219a-5p, hsa-miR-219b-3p, hsa-miR-222-3p, hsa-miR-2276-5p, hsa-miR-2355-3p, hsa-miR-24-3p, hsa-miR-2467-3p, hsa-miR-25-5p, hsa-miR-26b-5p, hsa-miR-2909, hsa-miR-29a-3p, hsa-miR-302a-5p, hsa-miR-302f, hsa-miR-31-5p, hsa-miR-3120-5p, hsa-miR-3123, hsa-miR-3130-3p, hsa-miR-3176, hsa-miR-3177-5p, hsa-miR-3183, hsa-miR-3187-3p, hsa-miR-3190-5p, hsa-miR-320a-3p, hsa-miR-320b, hsa-miR-320c,
hsa-miR-320d, hsa-miR-323b-5p, hsa-miR-329-3p, hsa-miR-335-5p, hsa-miR-339-3p, hsa-miR-342-3p, hsa-miR-34b-3p, hsa-miR-3612, hsa-miR-3614-3p, hsa-miR-3614-5p, hsa-miR-3618, hsa-miR-362-3p, hsa-miR-3663-5p, hsa-miR-3664-3p, hsa-miR-3667-3p, hsa-miR-3670, hsa-miR-3686, hsa-miR-3689d, hsa-miR-371a-5p, hsa-miR-371b-5p, hsa-miR-372-5p, hsa-miR-373-5p, hsa-miR-377-5p, hsa-miR-378a-5p, hsa-miR-3909,
hsa-miR-3919, hsa-miR-3922-3p, hsa-miR-3925-3p, hsa-miR-3929, hsa-miR-3934-5p, hsa-miR-3940-5p, hsa-miR-3941, hsa-miR-410-5p, hsa-miR-411-5p, hsa-miR-423-3p, hsa-miR-4252, hsa-miR-4257, hsa-miR-4264, hsa-miR-4278, hsa-miR-4284, hsa-miR-4287, hsa-miR-4297, hsa-miR-4302, hsa-miR-4316, hsa-miR-433-5p, hsa-miR-4330, hsa-miR-4421, hsa-miR-4429, hsa-miR-4433a-3p, hsa-miR-4433b-5p,
hsa-miR-4435, hsa-miR-4436b-5p, hsa-miR-4437, hsa-miR-4446-5p, hsa-miR-4455, hsa-miR-4469, hsa-miR-4478, hsa-miR-4485-5p, hsa-miR-4495, hsa-miR-4507, hsa-miR-450b-3p, hsa-miR-4510, hsa-miR-4521, hsa-miR-4524a-3p, hsa-miR-4524b-3p, hsa-miR-455-3p, hsa-miR-4635, hsa-miR-4640-5p, hsa-miR-4644, hsa-miR-4646-3p, hsa-miR-4649-3p, hsa-miR-4659a-5p, hsa-miR-4659b-5p, hsa-miR-4685-3p, hsa-miR-4688,
hsa-miR-4695-5p, hsa-miR-4699-5p, hsa-miR-4701-5p, hsa-miR-4704-3p, hsa-miR-4706, hsa-miR-4707-3p, hsa-miR-4709-3p, hsa-miR-4710, hsa-miR-4712-5p, hsa-miR-4713-3p, hsa-miR-4713-5p, hsa-miR-4722-5p, hsa-miR-4723-3p, hsa-miR-4726-5p, hsa-miR-4736, hsa-miR-4739, hsa-miR-4753-3p, hsa-miR-4753-5p, hsa-miR-4755-5p, hsa-miR-4756-5p, hsa-miR-4763-3p, hsa-miR-4768-3p, hsa-miR-4768-5p, hsa-miR-4776-3p, hsa-miR-4780,
hsa-miR-4782-3p, hsa-miR-4793-3p, hsa-miR-483-5p, hsa-miR-484, hsa-miR-485-5p, hsa-miR-488-3p, hsa-miR-494-5p, hsa-miR-495-3p, hsa-miR-5000-5p, hsa-miR-5001-3p, hsa-miR-5006-3p, hsa-miR-5008-5p, hsa-miR-5088-3p, hsa-miR-510-5p, hsa-miR-511-5p, hsa-miR-512-5p, hsa-miR-5189-3p, hsa-miR-5197-3p, hsa-miR-519a-3p, hsa-miR-519b-3p, hsa-miR-519c-3p, hsa-miR-519d-3p, hsa-miR-526b-5p, hsa-miR-544a, hsa-miR-548a-3p,
hsa-miR-548ar-3p, hsa-miR-548az-3p, hsa-miR-548e-3p, hsa-miR-548f-3p, hsa-miR-548p, hsa-miR-548s, hsa-miR-550b-3p, hsa-miR-552-3p, hsa-miR-556-5p, hsa-miR-5571-5p, hsa-miR-5581-5p, hsa-miR-5589-3p, hsa-miR-5590-5p, hsa-miR-564, hsa-miR-5681a, hsa-miR-5688, hsa-miR-5690, hsa-miR-5692a, hsa-miR-5694, hsa-miR-5699-3p, hsa-miR-570-3p, hsa-miR-574-5p, hsa-miR-578, hsa-miR-588, hsa-miR-589-3p,
hsa-miR-593-5p, hsa-miR-603, hsa-miR-6085, hsa-miR-6086, hsa-miR-6089, hsa-miR-6127, hsa-miR-6129, hsa-miR-6130, hsa-miR-6131, hsa-miR-6132, hsa-miR-6133, hsa-miR-6134, hsa-miR-615-3p, hsa-miR-616-5p, hsa-miR-619-5p, hsa-miR-622, hsa-miR-623, hsa-miR-627-3p, hsa-miR-629-3p, hsa-miR-638, hsa-miR-640, hsa-miR-642a-5p, hsa-miR-6499-3p, hsa-miR-650, hsa-miR-6500-3p,
hsa-miR-6506-5p, hsa-miR-6508-3p, hsa-miR-6509-3p, hsa-miR-6511a-5p, hsa-miR-6514-3p, hsa-miR-6515-3p, hsa-miR-6516-5p, hsa-miR-658, hsa-miR-661, hsa-miR-665, hsa-miR-6722-3p, hsa-miR-6728-3p, hsa-miR-6729-3p, hsa-miR-6730-5p, hsa-miR-6734-3p, hsa-miR-6738-3p, hsa-miR-6740-3p, hsa-miR-6741-3p, hsa-miR-6742-3p, hsa-miR-6743-5p, hsa-miR-6747-3p, hsa-miR-6748-3p, hsa-miR-6749-3p, hsa-miR-676-3p, hsa-miR-6764-5p,
hsa-miR-6766-3p, hsa-miR-6769a-5p, hsa-miR-6769b-3p, hsa-miR-6769b-5p, hsa-miR-6771-3p, hsa-miR-6777-3p, hsa-miR-6778-3p, hsa-miR-6780a-3p, hsa-miR-6780b-3p, hsa-miR-6789-5p, hsa-miR-6790-3p, hsa-miR-6793-5p, hsa-miR-6799-5p, hsa-miR-6800-5p, hsa-miR-6802-5p, hsa-miR-6807-5p, hsa-miR-6808-5p, hsa-miR-6809-3p, hsa-miR-6811-3p, hsa-miR-6813-5p, hsa-miR-6817-3p, hsa-miR-6821-3p, hsa-miR-6823-5p, hsa-miR-6824-5p, hsa-miR-6825-5p,
hsa-miR-6830-3p, hsa-miR-6832-3p, hsa-miR-6832-5p, hsa-miR-6833-3p, hsa-miR-6836-5p, hsa-miR-6840-3p, hsa-miR-6843-3p, hsa-miR-6845-3p, hsa-miR-6847-3p, hsa-miR-6848-3p, hsa-miR-6849-3p, hsa-miR-6851-5p, hsa-miR-6852-3p, hsa-miR-6867-3p, hsa-miR-6867-5p, hsa-miR-6873-3p, hsa-miR-6873-5p, hsa-miR-6881-3p, hsa-miR-6884-5p, hsa-miR-6888-3p, hsa-miR-6892-3p, hsa-miR-6893-5p, hsa-miR-7106-5p, hsa-miR-7107-5p, hsa-miR-7108-3p,
hsa-miR-7110-3p, hsa-miR-7111-3p, hsa-miR-7113-3p, hsa-miR-7113-5p, hsa-miR-7150, hsa-miR-7151-5p, hsa-miR-7152-5p, hsa-miR-7160-5p, hsa-miR-764, hsa-miR-766-5p, hsa-miR-767-5p, hsa-miR-769-3p, hsa-miR-770-5p, hsa-miR-7703, hsa-miR-7977, hsa-miR-874-5p, hsa-miR-888-3p, hsa-miR-891a-3p, hsa-miR-892b, hsa-miR-9-3p, hsa-miR-93-5p, hsa-miR-934, hsa-miR-940, hsa-miR-96-5p, hsa-miR-99a-5p

microRNA set: phospholipase activity (GO:0004620)
